trunk neural crest cell
Danio rerio, Alliance of Genome Resources curated wild-type expression

A cell of the trunk neural crest.

Identifier: ZFA:0009004
Synonyms: trunk neural crest cells
Parent terms: is a neural crest cell; part of trunk neural crest
Aspect: zebrafish anatomy

Genes expressed here (12):
- aox5 (aldehyde oxidase 5): (Pharyngula:Prim-5, RNA in situ) PMID:18417109; (Segmentation:20-25 somites, RNA in situ) PMID:18417109
- crestin (crestin): (Pharyngula:Prim-5, RNA in situ) PMID:20836130; (Pharyngula:Prim-5, RNA in situ) PMID:22427906; 6 more
- csf1ra (colony stimulating factor 1 receptor, a): (Segmentation:20-25 somites, RNA in situ) PMID:18417109
- foxd3 (forkhead box D3): (Segmentation:14-19 somites, RNA in situ) PMID:20493809
- gch2 (GTP cyclohydrolase 2): (Pharyngula:Prim-5, RNA in situ) PMID:18417109
- mitfa (melanocyte inducing transcription factor a): (Segmentation:20-25 somites, RNA in situ) PMID:18417109
- nrp2b (neuropilin 2b): (Segmentation:20-25 somites, RNA in situ) PMID:23791820; (Segmentation:14-19 somites, RNA in situ) PMID:23791820
- pax7a (paired box 7a): (Pharyngula:Prim-5, RNA in situ) PMID:18417109
- rab32a (RAB32a, member RAS oncogene family): (Pharyngula:Prim-5, RNA in situ) PMID:20836130
- rgs2 (regulator of G protein signaling 2): (Pharyngula:Prim-5, RNA in situ) PMID:27979767
- sox9b (SRY-box transcription factor 9b): (Segmentation:5-9 somites, RNA in situ) PMID:23028350
- tfec (transcription factor EC): (Segmentation:10-13 somites, RNA in situ) PMID:21932325
